Set: PMC3367865 F3
Species: Homo sapiens
Database: Enrichr library PFOCR Pathways 2023
Study: PMC3367865
Set type: genes read from a pathway figure of a published paper
Resource: https://pfocr.wikipathways.org/

Genes (14):
- EGFR (epidermal growth factor receptor)
- ELK1 (ETS transcription factor ELK1)
- ERBB2 (erb-b2 receptor tyrosine kinase 2)
- KIT (KIT proto-oncogene, receptor tyrosine kinase)
- MET (MET proto-oncogene, receptor tyrosine kinase)
- MTOR (mechanistic target of rapamycin kinase)
- NF1 (neurofibromin 1)
- PDK1 (pyruvate dehydrogenase kinase 1)
- RALGDS (ral guanine nucleotide dissociation stimulator)
- RASSF1 (Ras association domain family member 1)
- SEMA3F (semaphorin 3F)
- STK11 (serine/threonine kinase 11)
- TSC1 (TSC complex subunit 1)
- TSC2 (TSC complex subunit 2)
